PMC11216188-peerj-12-17616-s013.pdf-282-ZNF830_ZNF830
Homo sapiens, Harmonizome dataset Rummagene Transcription Factor Associations 2026

Study: PMC11216188
Set type: transcription factor
Association: gene-transcription factor associations from automated text-mining of biomedical literature
Measurement: association by text-mining

Genes (35):
AATF, ACACA, AP2B1, CCL3, CCL4, CCL4L2, CCL5, CISD3, DDX52, DHRS11, DUSP14, EPOP, GGNBP2, LIG3, MLLT6, MMP28, MRM1, MRPL45, MYO19, NLE1, PCGF2, PEX12, PIGW, RAD51D, RASL10B,
RDM1, RFFL, SLFN11, SLFN12, SLFN5, SOCS7, SYNRG, TADA2A, TAF15, ZNHIT3
